Organism: Homo sapiens
Source: Harmonizome dataset GO Biological Process Annotations 2015
Set type: biological process

Genes (27):
- CENPA (centromere protein A)
- CENPC (centromere protein C)
- CENPH (centromere protein H)
- CENPI (centromere protein I)
- CENPK (centromere protein K)
- CENPL (centromere protein L)
- CENPM (centromere protein M)
- CENPN (centromere protein N)
- CENPO (centromere protein O)
- CENPP (centromere protein P)
- CENPQ (centromere protein Q)
- CENPT (centromere protein T)
- CENPU (centromere protein U)
- CENPW (centromere protein W)
- HJURP (Holliday junction recognition protein)
- ITGB3BP (integrin subunit beta 3 binding protein)
- KNL1 (kinetochore scaffold 1)
- MIS18A (MIS18 kinetochore protein A)
- MIS18BP1 (MIS18 binding protein 1)
- NPM1 (nucleophosmin 1)
- OIP5 (Opa interacting protein 5)
- RBBP4 (RB binding protein 4, chromatin remodeling factor)
- RBBP7 (RB binding protein 7, chromatin remodeling factor)
- RSF1 (remodeling and spacing factor 1)
- RUVBL1 (RuvB like AAA ATPase 1)
- SMARCA5 (SNF2 related chromatin remodeling ATPase 5)
- STRA13

Set: cenp-a containing nucleosome assembly
The formation of nucleosomes containing the histone H3 variant CENP-A to form centromeric chromatin. This specialised chromatin occurs at centromeric region in point centromeres, and the central core in modular centromeres. (Gene Ontology, GO_0034080)
Link: http://amigo.geneontology.org/amigo/term/GO:0034080
